Gene list: NCI-H1568
Species: Homo sapiens
Database: Enrichr library DepMap WG CRISPR Screens Sanger CellLines 2019
Set type: genes whose CRISPR knockout reduces the fitness of a cancer cell line
Resource: https://depmap.org/

Genes (363):
ABHD17A, ACTB, ACTR1A, ACTR3, ADCK2, ADGRG4, ADH5, AGAP6, AK2, AK4, ALDH9A1, ANKRD34B, AOAH, AP1S2, AP3B1, AP3S1, APBA1, ARF3, ARFRP1, ARHGEF7, ARMC10, ARPC1A, ARPC3, ASCC3, ASPM,
ATP5F1B, ATP5F1C, ATP5MGL, ATP5PB, ATP5PD, ATP5PF, ATP5PO, AVPR1A, B3GNT2, BAK1, BDP1, BIRC6, BMPR1A, BORA, BPTF, BTBD7, BTBD8, BTF3, CA5A, CADM4, CAMSAP3, CASTOR3P, CCDC174, CCNB1, CD3D,
CD86, CDC25B, CDCA5, CDK12, CDK6, CELSR2, CENPF, CEP192, CEP290, CERS2, CHTOP, CILP, CIMAP3, CIMIP1, CNOT9, COG6, COL24A1, COQ4, COXFA4, CPAMD8, CRLS1, CSDE1, CSMD3, CTDNEP1, CYFIP1,
DCP2, DCTN4, DDX11, DDX3X, DGCR6, DMRTC1, DNAJA1, DNAJC11, DNAJC9, DNLZ, DNM3, DPF2, DRC1, DRD5, DYNLL1, EBAG9, EDC4, EDF1, EFR3A, EGFR, EHMT2, EIF1AY, EIF2B1, EIF4G1, ELAPOR1,
ELF1, ELP2, EMC7, ENTREP1, EP400, ERCC6-PGBD3, EXTL3, F8A3, FAM133B, FAM91A1, FAR2, FBXO7, FCGR1A, FECH, FNDC8, FOSL1, FOXM1, FRG2B, FRG2C, FSTL5, FXN, GAB1, GNA13, GNG11, GPR61,
GTF2H5, GTF2IRD2, GTF2IRD2B, H2AB1, H3C11, HAP1, HAPLN2, HCRTR2, HEPN1, HGS, HMGB3, HMGCLL1, HMMR, HNRNPA1, HNRNPA1L2, HOMER2, HOXA9, HPCAL1, HSP90B1, HUWE1, IFIT5, IFNL2, IGLON5, IL12A, IL6R,
IL6ST, IMMT, IPPK, IQCB1, ISCA1, ISLR2, JUNB, KCNJ9, KGD4, KLRC2, KRT8, KRTAP4-6, KRTAP4-8, LAMTOR2, LCE1C, LCE3D, LGALS9, LGALS9C, LGI1, LMNB1, LRPPRC, LRRC37A3, LRRK2, MAD2L1BP, MAEA,
MAGEA2, MAGED4, MAP3K7, MBTPS2, MCL1, MED26, MGAT5B, MIX23, MIXL1, MOS, MRPL17, MRPL24, MRPL35, MRPL37, MTAP, MTFMT, MTMR4, MYL12A, MYRF, NAA25, NACA, NBAS, NBPF4, NBPF6, NCF1,
NCOA4, NDE1, NDFIP2, NDUFAB1, NDUFAF4, NECTIN4, NFE2L2, NFE2L3, NMT1, NOC4L, NOL11, NOTCH2NLA, NPL, NXF1, OVGP1, OXA1L, PA2G4, PAPPA, PARP6, PCNP, PDCL2, PDSS1, PEAR1, PFDN1, PFDN5,
PGAM1, PIK3C3, PIK3CA, PIM1, PITRM1, PKN2, PNMA6A, POLR3D, PPIL1, PPP1R15B, PPP2CA, PQBP1, PRAC1, PRAMEF2, PRKACG, PSMF1, PTCHD4, PTMA, PTP4A1, PYURF, RAB1B, RAB6A, RAB7A, RAP1B, RBM33,
RFC1, RGPD2, RIC1, RNF123, RNF212B, RPL39L, RRAGA, RRAGC, RRP36, RSPH10B2, RTEL1, SACK1D, SAMD4B, SART1, SASS6, SCAF1, SCAP, SCARF1, SCGB1C1, SCYL1, SEC63, SFSWAP, SFTA2, SGF29, SHC1,
SHC3, SHOC2, SIGLEC11, SINHCAF, SKA3, SKAP2, SKP2, SLC25A38, SLC25A5, SLC39A10, SLMAP, SMAD6, SMARCA2, SMG7, SNAP23, SNAPIN, SRP14, SRP72, STIL, STX4, STX5, STXBP3, SUCLA2, SYVN1, TAAR1,
TAFAZZIN, TBCC, TBCE, TCP11X2, TFB2M, TFDP1, TGIF1, TIMM23, TLK2, TM2D2, TMEM11, TMEM185B, TNPO1, TRAF2, TRAPPC4, TRIM49, TRMT10C, TSHB, TUBB4B, TUBG2, TYMS, TYRO3, UBA6, UBE2D4, UBE2H,
UBE2S, UGT1A5, UGT1A7, UPK3BL1, UQCR11, UROD, USP36, USP7, USP8, VBP1, VCX2, VHL, VOPP1, VPS13D, VPS16, WDR26, WDR46, WDR7, WDR74, WNK1, XPOT, XRCC4, XRN1, YAP1, YIPF3,
YME1L1, YPEL5, ZC3H13, ZFP36L1, ZMAT2, ZNF135, ZNF486, ZNF501, ZNF593, ZNF674, ZNF705D, ZNF730, ZNRD2
